autosomal recessive limb-girdle muscular dystrophy type 2T
Danio rerio, Alliance of Genome Resources disease annotations

An autosomal recessive limb-girdle muscular dystrophy that has material basis in homozygous or compound heterozygous mutation in the GMPPB gene encoding the beta subunit of GDP-mannose pyrophosphorylase on chromosome 3p21.

Identifier: DOID:0110294
Synonyms: LGMD2T; MDDGC14; muscular dystrophy-dystroglycanopathy (limb-girdle) type C14; muscular dystrophy-dystroglycanopathy limb-girdle GMPPB-related; muscular dystrophy limb-girdle type 2T
Parent terms: is a autosomal recessive limb-girdle muscular dystrophy
Evidence codes: IEA electronic annotation

Associated genes (1):
- gmppb (GDP-mannose pyrophosphorylase B): implicated via orthology, IEA based on GMPPB (Hsa)
